Organism: Homo sapiens
Source: Human Phenotype Ontology gene annotations

Genes with this phenotype in their diseases (22):
- RAX (retina and anterior neural fold homeobox): Isolated complete colobomatous microphthalmia (ORPHA:35612, very frequent)
- NOD2 (nucleotide binding oligomerization domain containing 2): Blau syndrome (ORPHA:90340, occasional)
- RLBP1 (retinaldehyde binding protein 1): Bothnia retinal dystrophy (ORPHA:85128, occasional)
- BEST1 (bestrophin 1): Isolated complete colobomatous microphthalmia (ORPHA:35612, very frequent)
- ABCA4 (ATP binding cassette subfamily A member 4): Stargardt disease (ORPHA:827, very frequent)
- PRSS56 (serine protease 56): Isolated complete colobomatous microphthalmia (ORPHA:35612, very frequent)
- TMEM98 (transmembrane protein 98): Isolated complete colobomatous microphthalmia (ORPHA:35612, very frequent)
- TIMP3 (TIMP metallopeptidase inhibitor 3): Sorsby fundus dystrophy (ORPHA:59181, frequent)
- CNGB3 (cyclic nucleotide gated channel subunit beta 3): Stargardt disease (ORPHA:827, very frequent)
- CRB1 (crumbs cell polarity complex component 1): Isolated complete colobomatous microphthalmia (ORPHA:35612, very frequent)
- SOX2 (SRY-box transcription factor 2): Isolated complete colobomatous microphthalmia (ORPHA:35612, very frequent)
- CLCNKB (chloride voltage-gated channel Kb): Bartter disease type 3 (OMIM:607364)
- MFRP (membrane frizzled-related protein): Isolated complete colobomatous microphthalmia (ORPHA:35612, very frequent)
- NF1 (neurofibromin 1): 17q11 microdeletion syndrome (ORPHA:97685, occasional)
- PRPH2 (peripherin 2): Stargardt disease (ORPHA:827, very frequent)
- OTX2 (orthodenticle homeobox 2): Isolated complete colobomatous microphthalmia (ORPHA:35612, very frequent)
- HLA-A (major histocompatibility complex, class I, A): Birdshot chorioretinopathy (ORPHA:179, very frequent)
- ELOVL4 (ELOVL fatty acid elongase 4): Stargardt disease (ORPHA:827, very frequent)
- GNAQ (G protein subunit alpha q): Sturge-Weber syndrome (ORPHA:3205, occasional)
- SIX6 (SIX homeobox 6): Isolated complete colobomatous microphthalmia (ORPHA:35612, very frequent)
- PROM1 (prominin 1): Stargardt disease (ORPHA:827, very frequent)
- ALDH1A3 (aldehyde dehydrogenase 1 family member A3): Isolated complete colobomatous microphthalmia (ORPHA:35612, very frequent)

Further genes annotated to more specific terms (188):
ABCB6 ABCC6 ACTB ACVRL1 ADAMTS18 AGXT AKT1 ALMS1 APOE B3GALNT2 B4GAT1 B9D1 B9D2 BCOR BMP4 C12orf57 C1QTNF5 CABP4 CC2D2A CCDC22 CCM2 CDH3 CEP290 CFH CFHR1
CFHR3 CFI CHD7 CHM CHN1 CLCN2 CLDN19 CLEC3B CLN3 COL18A1 COL4A1 COL8A2 COL9A1 COX7B CRPPA CRX CSPP1 CTNNB1 CYP4V2 DACT1 DAG1 DCT DHX16 DPP6 DPYSL5
EFEMP1 ENPP1 EPHA2 EYS FAS FBLN1 FBLN5 FBN2 FKRP FKTN FSCN2 FZD4 FZD5 GDF3 GON4L GRHL2 GUCA1A GUCY2D GZF1 HADHA HCCS HHAT HLA-DRB1 HMCN1 HMGB3
HMX1 IFNG IKBKG IMPG1 IMPG2 INPP5E JAG1 KCNJ13 KIF11 KRAS KRIT1 LARGE1 LCA5 LIM2 LRAT LRP5 MAFB MAGEL2 MAPKAPK3 MAX MICOS13 MKS1 MPDZ NAA10 NDE1
NDP NDUFB11 NHEJ1 NR6A1 NRL OAT OCRL OVOL2 PAX2 PAX6 PDCD10 PEX1 PEX10 PEX11B PEX12 PEX13 PEX14 PEX16 PEX19 PEX2 PEX26 PEX3 PEX5 PEX6 PIGL
PIK3CA PNPLA6 POMGNT1 POMGNT2 POMK POMT1 POMT2 PORCN POU3F4 PTPN22 RBP4 RERE RNU7-1 ROM1 RP2 RPE65 RPGRIP1 RPGRIP1L RXYLT1 SAG SALL1 SALL4 SEMA3E SHH SIM1
SIX3 SLC25A15 SPATA7 SPTBN1 TBX22 TCTN1 TCTN2 TCTN3 TEAD1 TMEM107 TMEM138 TMEM216 TMEM231 TMEM237 TMEM67 TSC1 TSC2 TSPAN12 TUBGCP4 TUBGCP6 TXNDC15 UBE3B VCAN VPS13B VPS33A
VPS35L VSX1 WAC WASHC5 WT1 XYLT1 XYLT2 YAP1 ZEB1 ZEB2 ZNF408 ZNF423 ZNF668

Phenotype: Abnormal choroid morphology
Any structural abnormality of the choroid (the posterior part of the uvea, the middle tunic of the eye, consisting mainly of blood vessels).
Identifier: HP:0000610
Synonyms: Abnormality of the choroid
Parent terms: is a Abnormal uvea morphology; is a Abnormal fundus morphology
Child terms with annotated genes: Abnormal chorioretinal morphology (173); Chorioretinal scalloped atrophy (8); Choroidal hemangioma (5); Choroidal neovascularization (23); Dark choroid (2); Choroid thickening (1)
